Disease: paraganglioma
Species: Rattus norvegicus
Database: Alliance of Genome Resources disease annotations
Description: A pheochromocytoma that arises in extraadrenal sympathetic ganglia.
Identifier: DOID:0050773
Synonyms: CBT1; chemodectoma; chemodectomas; Extra-Adrenal Paraganglioma; Extra-Adrenal Paragangliomas; extra-adrenal sympathetic paraganglioma
Parent terms: is a autosomal dominant disease; is a pheochromocytoma
Child terms with annotated genes: Carney-Stratakis syndrome (3); Hereditary Paraganglioma-Pheochromocytoma Syndromes (7)
Evidence codes: IAGP association of genotype and phenotype; IEA electronic annotation

Associated genes (8):
- Sdhc (succinate dehydrogenase complex subunit C): implicated via orthology, IEA based on SDHC (Hsa), Sdhc (Mmu), mev-1 (Cel)
- Sdhd (succinate dehydrogenase complex subunit D): implicated via orthology, IEA based on SDH4 (Sce), SDHD (Hsa), SHH4 (Sce), Sdhd (Mmu)
- Sdhaf3 (succinate dehydrogenase complex assembly factor 3): implicated via orthology, IEA based on SDH7 (Sce)
- Sdhb (succinate dehydrogenase complex iron sulfur subunit B): implicated via orthology, IEA based on SDH2 (Sce), SDHB (Hsa), sdhb (Dre), sdhb-1 (Cel)
- Cdkn1b (cyclin-dependent kinase inhibitor 1B): implicated, IAGP (Cdkn1b<we>) PMID:12036912; IAGP PMID:12036912
- Vegfa (vascular endothelial growth factor A): marker via orthology, IEA based on VEGFA (Hsa)
- Sdha (succinate dehydrogenase complex flavoprotein subunit A): implicated via orthology, IEA based on SDH1 (Sce)
- Sdhaf2 (succinate dehydrogenase complex assembly factor 2): implicated via orthology, IEA based on SDH5 (Sce)

Further genes annotated to more specific terms (2):
Dlst, Slc25a11
